# DNA clamp loader activity

Organism: Caenorhabditis elegans
Source: Gene Ontology annotations
Aspect: molecular function
Evidence codes: IBA biological aspect of ancestor; IEA electronic annotation

Facilitating the opening of the ring structure of the PCNA complex, or any of the related sliding clamp complexes, and their closing around the DNA duplex, driven by ATP hydrolysis.

Genes annotated directly (1):
- rfc-1 (Replication factor C subunit 1): enables, IEA

Genes annotated directly: contributes to, IBA (4):
- F44B9.8 (putative replication factor C subunit 5)
- rfc-2 (Replication factor C subunit 2)
- rfc-3 (Replication factor C subunit 3)
- rfc-4 (Replication factor C subunit 4)

Identifier: GO:0003689
Synonyms: DNA clamp loading ATPase activity
Parent terms: is a ATP-dependent activity, acting on DNA
